Organism: Homo sapiens
Source: ChEA3 tissue library, fibroblast
Content: genes co-expressed with the factor in samples of this tissue

Co-expressed genes (300):
OR7E24, HELQ, NIFKP9, RP1-196A12.1, ABC8-43014700C16.1, FAM204BP, RP11-525G12.1, RP11-420K14.6, RP11-616K22.1, NDUFB4P8, BRI3BPP1, ZNF34, RP11-252I14.2, AC074338.4, IL17C, MT1DP, CTC-412M14.5, RP11-629O1.4, LINC01556, CNNM1, HMGB1P24, SP140L, RP11-369K16.1, MED13P1, C6orf62,
YIPF5, ZNF322P1, PGGT1B, CDK15, NAA20, ZNF407, RAP2B, ERGIC2, ATP5F1C, TAF1A, PPP1CB, CAPZA1, GFM1, ARF6, GTF2IP23, RPL5P4, NDUFV2P1, LAMTOR5P1, PMS2P4, TBC1D24, DIPK2A, PCID2, MCOLN3, SIVA1, PIP5K1P2,
TTC21A, RP11-756A22.7, SDHB, BICC1, CSNK1A1, TSPYL1, ZNF335, OPN1SW, COPS4, DDAH1, RBMS3, AGAP4, PSMG2, SPATA1, EIF2S3, PSMA1, CHP1, SAR1A, TRA2A, PPP2R5C, RP1-37M3.8, CTTN, MYL12B, SLC22A25, SYCP2,
ATF2, RP11-689J19.1, DPYSL2, TBL1XR1, SKIC8, MIER1, SMU1, OAT, TMEM106C, BROX, RNF34, ANXA2, PIP4K2A, SDHD, PSMB5, PRDX3, MORF4L2, TOR1AIP2, AC093616.4, EIF2S1, ZNG1B, EXOSC3P1, PTPN7, RP11-113D6.10, GGT6,
EIF3I, MZB1, AP002962.1, RP11-572P18.1, ATL3, TMEM263, ZC3H11B, CDK7, DGUOK, ZNF451, CSTPP1, LSM12, RAB33B, MOB1A, UBR2, RARS2, STRN3, ARRDC3, SEC22B, KLHL28, NDUFV2, BZW1, PEX3, OVCH1, PAK1IP1,
SRSF6, FAM114A1, CA5B, PDS5B, HMGN4, RBM7, RP11-401L13.4, SF3B6, IQCF3, TAPBP, AXL, CTD-2248H3.1, SEPTIN7P5, ARHGDIG, MAPK1IP1L, TMEM126A, ATP6V1D, RAMACL, SYPL1, PSMB3, TPI1, ZFX, RWDD2B, MARCKS, LIN7C,
GTF2H2C_2, SKP1, EAF1, TMEM138, TMEM208, RP11-100N21.1, MRPL18, RP11-681H10.1, TMEM33, APOC1P1, LDHA, APOOP5, TMEM14C, UGCG, SAR1B, CFL2, FNIP1, IAH1, PSMD12, RP3-461F17.3, TRAPPC2, IGIP, ANXA1, PSMD11, USE1,
PSMD6, CACUL1, LSM10, OSBPL11, SLC30A7, SLC50A1, FOS, AEBP2, TCEAL1, ARID5B, MEMO1P3, NIPSNAP3A, MOCS2, SCFD1, SPCS1, DDX5, BAG4, CKLF, ACTB, RP11-500M8.7, EMC4, AC007394.3, CASP4, NDUFAF1, SLC25A5,
ARPC3, TXLNA, DEMA1, EIF1B, TLK1, CNOT9, RP11-611O2.3, OR7E35P, IFT52, RP11-404P21.9, TMEM14A, ANP32E, NUDT19, SLC39A9, NOP10, MRPL55, CTD-2370N5.3, RP11-141C7.2, RAD51B, DDX47, TMEM60, CASP7, NME7, RPL15, IL12B,
COPB1, SLC35A5, MRPL36, BKGD, PRXL2C, AC097374.2, ATP5PO, RP11-49K24.6, SEPTIN7, LARP4B, RP11-259P15.3, PHACTR2, DUSP11, BMS1P2, MDH1, TXNDC9, TMEM35B, SRP9, IFT56, PPIAP11, RPL7P58, MPC1, B2M, EIF4E, TOB1,
PSMA6, TMIGD2, CDC123, GPR22, CTD-2244C20.1, PSMB1, GTF2B, DAD1, CH17-13I23.3, ZFAND1, CIAO2B, CAMK2D, SMIM26, MMADHC, RAP1GDS1, RMND1, AC006011.4, UFSP2, EEF1A1P8, IFT46, ASNSD1, MBIP, HDAC8, PNPO, NF2,
DYNLT1, RP11-64K7.1, CDC26, CNEP1R1, ATRAID, PDZD11, GLT8D2, EIF4EP1, AC067945.3, S100A11, MORF4L1, WASHC3, USP16, EIF2D, LSM1, PSME1, NDUFB8, ORC5, DMBT1L1, RO60, MARCHF6, MRPL39, CMTR2, TMEM50B, ANAPC13

Transcription factor: ZNF410 (zinc finger protein 410)
